Organism: Homo sapiens
Source: miEAA, miRBase Cluster precursor

microRNAs (4):
hsa-mir-193a, hsa-mir-365b, hsa-mir-4724, hsa-mir-4725

microRNA set: chr17 31534883 31575521
